Organism: Xenopus tropicalis
Source: Alliance of Genome Resources disease annotations
Evidence codes: IEA electronic annotation

Associated genes (1):
- gck (glucokinase (hexokinase 4)): implicated via orthology, IEA based on GCK (Hsa), Gck (Mmu)

Disease: familial hyperinsulinemic hypoglycemia 3
A hyperinsulinemic hypoglycemia characterized by autosomal dominant inheritance of a reduced threshold for insulin release and hypoglycemia induced by fasting or protein rich meals that has material basis in activating mutations in the GCK gene on chromosome 7p13.
Identifier: DOID:0070216
Synonyms: HHF3; hyperinsulinemic hypoglycemia due to glucokinase deficiency; hyperinsulinism due to glucokinase deficiency
Parent terms: is a autosomal dominant disease; is a hyperinsulinemic hypoglycemia
